C5-methylcytidine-containing RNA reader activity
Schizosaccharomyces pombe, Gene Ontology annotations

A protein adaptor that recognizes and binds an RNA molecule modified by C5-methylcytidine.

Identifier: GO:0062153
Parent terms: is a protein-RNA adaptor activity
Aspect: molecular function
Evidence codes: IBA biological aspect of ancestor

Genes annotated directly (2):
- mam33 (Mam33 family protein): enables, IBA
- SPOM_SPBC15D4.11C (Mam33 family protein): enables, IBA
